NCOA1 (nuclear receptor coactivator 1)
Homo sapiens, ChEA3, ARCHS4 co-expression library

Content: the 300 genes whose expression follows the factor's most closely across public RNA-seq samples

Co-expressed genes (300):
JAK1, RABGAP1L, SSH2, PRKCB, RASSF2, KIAA0513, WDFY3, SNRPB, BLTP1, SORL1, WIPF1, LRRK2, MEGF9, IQSEC1, SYNE1, ZBTB18, MXD1, HERC1, MYCBP2, SLC12A6, TRANK1, MTURN, RAN, HECTD4, PLXNC1,
TLR8, NME2, TMOD2, ANK2, SMCHD1, FRY, TECPR2, KDM7A, AHCY, MNDA, KAT6A, FYB1, ADGRE3, SNN, KMT2C, PRMT1, DDOST, MARF1, GLT1D1, CR1, ARHGEF9, PHB1, PDIA6, EIF5A, ATP8A1,
LYST, KIF1B, WNK1, MACF1, SIK3, NAIP, CCT7, NIBAN1, DOCK8, NCOA2, BOD1L1, SMARCA2, IDS, NME1, AKAP11, SOS2, KCNA2, GAS7, PPIB, NHSL2, TLR4, KAT2B, STOML2, CCT3, CFLAR,
C1QBP, TMEM154, DMTN, NLRP1, MAP3K5, SEMA4D, PGAM1, MYDGF, EPB41, RPL8, PRDX1, VNN2, AKNA, MAP1A, RIPOR2, FPR2, TMEM170B, ENO1, GABBR1, SNRPD2, OGFRL1, B3GAT1, TLR1, PCNX1, VPS13D,
TET2, AKAP6, IRAG1, PTPRJ, PPP3R1, APC, PTPRC, RBFOX1, NHP2, EIF6, ATM, PYCR1, P2RY13, KALRN, MTMR10, SPARCL1, ATP1A2, RUVBL2, CTSS, IRF2, CBX7, UBR3, SEC14L1, REPS2, ARHGAP26,
PSMA7, CCT5, RAPGEF4, FGL2, SNRPC, CXCR2, GNAO1, TMED9, BANF1, CREBBP, FOXO3, LYN, HIVEP2, NIN, HSPD1, GVINP1, TNFRSF10C, IMPDH2, LSM4, ADRM1, GAPDH, EVI2B, ARHGAP21, LNPEP, NCF2,
PAICS, EIF4E3, PSMB1, TXNIP, RPN2, PPP1R14B, PSMC3, CLCN4, TUFM, SECISBP2L, RAB6B, CPNE5, CCT6A, MARCHF8, EP300, PIK3R1, SLC1A2, PA2G4, IFRD2, BTF3, DICER1, ERBIN, SIRPB1, PREX1, PSMA4,
RCC1, EIF3I, ATP1B2, MRPL12, ATP9A, CAMK1D, RASGRP2, INPP4A, SAE1, STIP1, ZBTB37, LMAN2, PHF21A, PLCL1, JAK2, MBNL1, QKI, FAM168A, MED13L, CADM2, MRPL11, MADD, STAT5B, TPI1, SMAP2,
MYO1F, PSMD8, MTMR3, NOC2L, MYO5A, PPM1A, DLG2, TNFRSF12A, MDH2, WDR26, NAMPT, SEC13, RUNDC3A, TOMM5, PSMD2, KIF5A, NCOA4, KCNB1, HIPK2, DNM3, PDE4DIP, AKAP13, PSMB7, POLD2, MRPL37,
TCP11L2, PPIA, PRELID1, MAP3K2, MYO9A, MRPS34, AQP4, JAML, CPEB4, CCDC92, DYSF, GNAQ, GCA, THOC3, KDELR2, ARHGAP32, SLC39A1, NRGN, RPL18, TNRC6B, CLEC7A, TLR6, SNRPD3, VPS13C, EIF4EBP1,
KLF13, ADD1, RPN1, HNRNPC, INKA2, MPEG1, KIF5C, CKS1B, RANBP1, TRIP6, MAP2, DOCK11, GABBR2, RAPGEF2, UTRN, AP2S1, USF3, LRP1B, SEPTIN5, PRDX4, LILRA1, PDIA4, CLASP1, LRRC59, IL17RA,
TRMT112, CTNND2, MRPL51, SNRPA, XRCC6, NUDC, CAMK2B, RPL29, TK1, DYRK1A, MEFV, ABTB1, MIF, NPM1, NCAM1, NAPB, MCTP2, RAB34, CREBRF, YPEL2, MFAP3L, AURKAIP1, DDX17, ILF2, FEN1
